# eye photoreceptor cell differentiation

Organism: Drosophila melanogaster
Source: Gene Ontology annotations
Aspect: biological process
Evidence codes: IDA direct assay; IGI genetic interaction; IMP mutant phenotype

The process in which a relatively unspecialized cell acquires the specialized features of a photoreceptor cell, as found in the eye, the primary visual organ of most organisms.

Genes annotated directly (5):
- ave (aveugle): involved in, IMP PMID:16600911
- Khc (Kinesin heavy chain): involved in, IGI with DCTN1-p150 PMID:15329347
- Cbl (Cbl proto-oncogene): involved in, IDA PMID:18197257
- sw (short wing): involved in, IGI with DCTN1-p150 PMID:15329347
- DCTN1-p150 (Dynactin 1, p150 subunit): involved in, IMP PMID:15329347

Further genes annotated to more specific terms (186):
rno, ninaE, mir-7, Egfr, drk, rumi, Ten-m, Synd, Sec6, ru, boi, ex, mask, CadN2, hh, Dsor1, vimar, cnk, msi, capt, Hr3, oc, hbs, melt, klu,
ninaG, CSN5, Pph13, E(spl)mdelta-HLH, csw, Moe, CadN, Smyd4-3, Rap1, scrt, Rab6, Shc, dsh, Usp5, wts, Blimp-1, klar, Rich, sev, kay, Slik, kibra, Smyd4-2, boss, Amph,
dos, CG12605, lola, Fur2, put, phyl, jeb, didum, sens, ss, Rala, S, Ire1, hop, gbb, lz, bdg, Atx2, fz, ksr, B-H1, Nek2, tsr, GAA1, ato,
dac, bun, spg, salm, tld, Nrk, stan, pnt, yrt, dysc, sav, Smox, Rac1, PIG-C, Rab11, mbl, B-H2, 14-3-3epsilon, sina, l(2)gl, noc, Nf-YA, sns, Ras85D, PDZ-GEF,
PIG-V, Raf, pros, eff, PIG-S, rho, PQBP1, prom, RhoGAP100F, hth, Actbeta, EcR, hpo, emc, Cam, fry, gl, dpp, kirre, msk, mbt, Lis-1, ttk, tau, p47,
nej, Mer, svp, Cdc16, Mad, EMC3, crb, seq, trol, ast, yki, tutl, rl, Tao, scrib, 14-3-3zeta, Dab, ro, Smyd4-4, grh, Smyd4-1, br, N, bdl, myo,
mts, Jra, Past1, tkv, Doa, dpn, pyd, Vps4, Sos, Lar, klg, CSN4, aop, SP2353, rin, eys, rst, rg, rau, Optix, Cka, elB, Pten, Liprin-alpha, vn,
eya, Alk, Rip11, Pez, amon, Delta, chp, Su(dx), daw, Mob2, Syn2

Identifier: GO:0001754
Parent terms: is a photoreceptor cell differentiation; part of eye morphogenesis
Child terms with annotated genes: compound eye photoreceptor cell differentiation (187); eye photoreceptor cell development (87); eye photoreceptor cell fate commitment (74)
